kidney disease
Drosophila melanogaster, Alliance of Genome Resources disease annotations

A urinary system disease that is located in the kidney.

Identifier: DOID:557
Synonyms: impaired renal function disease; kidney diseases; KIDNEY DISORDER; KIDNEY DYSFUNCTION; nephropathy; renal disease
Parent terms: is a urinary system disease
Child terms with annotated genes: renal fibrosis (81); autosomal dominant tubulointerstitial kidney disease (6); glycogen storage disease X (3); obstructive nephropathy (7); renal hypoplasia (1); congenital anomalies of the kidney and urinary tract (5); kidney cortex disease (1); hypophosphatemic nephrolithiasis/osteoporosis (1); autoimmune interstitial lung, joint, and kidney disease (1); neurodevelopmental disorder with microcephaly, cataracts, and renal abnormalities (1); Joubert syndrome 5 (1); Joubert syndrome 6 (1); Joubert syndrome 9 (1); renal hypertension (46); kidney failure (372); nephritis (146); hydronephrosis (23); Hantavirus hemorrhagic fever with renal syndrome (2); nephrosclerosis (9); granulomatosis with polyangiitis (4); nephrogenic diabetes insipidus (12); secondary hyperparathyroidism of renal origin (1); nephrocalcinosis (6); renal agenesis (1); renal artery disease (3); pyelitis (12); renal artery obstruction (2); cystic kidney disease (102); renal tubular transport disease (74); proteinuria (184); nephrolithiasis (17); Glomerular Diseases (130); Kidney Neoplasms (165); Hyperoxaluria (4); Zellweger syndrome (16); diabetes insipidus (16); Goodpasture syndrome (25)
Further genes annotated only to more specific terms: 626
Evidence codes: IEA electronic annotation

Associated genes (248):
- sad: marker via orthology, IEA based on Cyp24a1 (Rno), Cyp27b1 (Rno)
- Dif: implicated via orthology, IEA based on Relb (Rno)
- HDAC4: marker via orthology, IEA based on HDAC4 (Hsa), HDAC5 (Hsa), Hdac4 (Rno), Hdac5 (Rno) | implicated via orthology, IEA based on Hdac4 (Rno)
- CG34448: implicated via orthology, IEA based on LIPC (Hsa), LPL (Hsa); IEA based on LIPC (Hsa)
- SREBP: implicated via orthology, IEA based on SREBF1 (Hsa) | marker via orthology, IEA based on Srebf1 (Rno), Srebf2 (Rno)
- sima: marker via orthology, IEA based on Epas1 (Rno), Hif1a (Rno)
- Gfat1: implicated via orthology, IEA based on GFPT2 (Hsa) | marker via orthology, IEA based on GFPT1 (Hsa)
- Spn42Dc: marker via orthology, IEA based on Serpinf1 (Rno) | implicated via orthology, IEA based on SERPINB7 (Hsa)
- hbs: marker via orthology, IEA based on Nphs1 (Rno)
- Top2: marker via orthology, IEA based on TOP2A (Hsa)
- RyR: marker via orthology, IEA based on Ryr1 (Rno)
- Cubn: implicated, CEA (P{TRiP.JF03118}unspecified) PMID:38344712; CEA (P{GD6458}unspecified) PMID:23291470 | marker via orthology, IEA based on Cubn (Rno)
- CG8560: marker via orthology, IEA based on CPB2 (Hsa) | implicated via orthology, IEA based on CPB2 (Hsa)
- Hnf4: marker via orthology, IEA based on Hnf4a (Rno)
- Sod2: implicated via orthology, IEA based on SOD2 (Hsa)
- Spn42Dd: implicated via orthology, IEA based on AGT (Hsa); IEA based on AGT (Hsa), SERPINB7 (Hsa) | marker via orthology, IEA based on Serpinf1 (Rno)
- Hsc70-1: marker via orthology, IEA based on HSPA8 (Hsa) | implicated via orthology, IEA based on HSPA1A (Hsa), HSPA1B (Hsa)
- Ca-alpha1D: marker via orthology, IEA based on Cacna1s (Rno)
- Vang (Van Gogh): marker via orthology, IEA based on VANGL2 (Hsa)
- scw: marker via orthology, IEA based on Bmp7 (Rno)
- woc: implicated via orthology, IEA based on ZMYM2 (Hsa)
- Ccn: marker via orthology, IEA based on Ccn2 (Rno)
- fzo: marker via orthology, IEA based on Mfn2 (Rno)
- l(2)efl: marker via orthology, IEA based on HSPB1 (Hsa)
- Spn31A: implicated via orthology, IEA based on AGT (Hsa), SERPINB7 (Hsa); IEA based on AGT (Hsa) | marker via orthology, IEA based on Serpinf1 (Rno)
- Eglp2: marker via orthology, IEA based on AQP2 (Hsa)
- ss: implicated via orthology, IEA based on Ahr (Rno)
- Cyp4d1: implicated via orthology, IEA based on Cyp19a1 (Rno)
- CG7882: marker via orthology, IEA based on Slc2a1 (Rno)
- lok: marker via orthology, IEA based on Chek2 (Rno)
- gskt: implicated via orthology, IEA based on Gsk3b (Rno)
- fw: marker via orthology, IEA based on APOH (Hsa), Selp (Rno); IEA based on SELP (Hsa)
- Ance-2: implicated via orthology, IEA based on ACE (Hsa)
- cnc: implicated via orthology, IEA based on Nfe2l2 (Rno)
- Cyp12d1-d: marker via orthology, IEA based on Cyp24a1 (Rno), Cyp27b1 (Rno)
- SPARC: marker via orthology, IEA based on Sparc (Rno)
- Cyp4d2: implicated via orthology, IEA based on Cyp19a1 (Rno)
- Egfr: implicated via orthology, IEA based on ERBB2 (Hsa)
- Art1: marker via orthology, IEA based on Prmt1 (Rno)
- Tl: marker via orthology, IEA based on Tlr2 (Rno)
- Cyp12c1: marker via orthology, IEA based on Cyp24a1 (Rno), Cyp27b1 (Rno)
- Spn88Ea: marker via orthology, IEA based on Serpinf1 (Rno) | implicated via orthology, IEA based on AGT (Hsa); IEA based on AGT (Hsa), SERPINB7 (Hsa)
- Eno: marker via orthology, IEA based on ENO2 (Hsa)
- CG10163: implicated via orthology, IEA based on LIPC (Hsa), LPL (Hsa); IEA based on LIPC (Hsa)
- sgg: implicated via orthology, IEA based on Gsk3b (Rno)
- Spn28B: implicated via orthology, IEA based on AGT (Hsa); IEA based on AGT (Hsa), SERPINB7 (Hsa) | marker via orthology, IEA based on Serpinf1 (Rno)
- Pten: marker via orthology, IEA based on Pten (Rno)
- Cyp4ad1: implicated via orthology, IEA based on Cyp19a1 (Rno)
- CG5665: implicated via orthology, IEA based on LIPC (Hsa), LPL (Hsa); IEA based on LIPC (Hsa)
- RpL40: marker via orthology, IEA based on UBA52 (Hsa)
- tsr: marker via orthology, IEA based on Cfl1 (Rno)
- mTor: implicated via orthology, IEA based on MTOR (Hsa); IEA based on MTOR (Hsa), Mtor (Rno)
- ATPsynbeta: implicated via orthology, IEA based on Atp5f1b (Rno)
- CG18641 (uncharacterized protein): implicated via orthology, IEA based on LIPC (Hsa), LPL (Hsa); IEA based on LIPC (Hsa)
- Sod1: implicated via orthology, IEA based on SOD1 (Hsa)
- CG5863: implicated via orthology, IEA based on Ren (Rno)
- Wnt2: implicated via orthology, IEA based on WNT4 (Hsa)
- mt:ATPase6: implicated via orthology, IEA based on ATP6 (Sce)
- osa: marker via orthology, IEA based on ARID1B (Hsa)
- Stat92E: implicated via orthology, IEA based on Stat3 (Rno)
- CG31661: implicated via orthology, IEA based on REN (Hsa)
- mfas: marker via orthology, IEA based on Tgfbi (Rno)
- bnl: marker via orthology, IEA based on FGF21 (Hsa)
- NFAT: marker via orthology, IEA based on Nfatc1 (Rno)
- zip: marker via orthology, IEA based on MYH9 (Hsa) | implicated via orthology, IEA based on myh9a (Dre)
- Mondo: marker via orthology, IEA based on Mlxipl (Rno)
- Octbeta1R: implicated via orthology, IEA based on ADRB3 (Hsa)
- Ance-3: implicated via orthology, IEA based on ACE (Hsa); IEA based on ACE (Hsa), ACE2 (Hsa) | marker via orthology, IEA based on ACE2 (Hsa)
- Det: marker via orthology, IEA based on BIRC5 (Hsa)
- Eglp4: marker via orthology, IEA based on AQP2 (Hsa)
- CG17239: marker via orthology, IEA based on PRSS2 (Hsa)
- Cubn2: marker via orthology, IEA based on Cubn (Rno)
- gbb: marker via orthology, IEA based on Bmp7 (Rno)
- CatB: implicated via orthology, IEA based on Cat (Rno)
- Spn43Aa: implicated via orthology, IEA based on AGT (Hsa); IEA based on AGT (Hsa), SERPINB7 (Hsa) | marker via orthology, IEA based on Serpinf1 (Rno)
- Try29F: implicated via orthology, IEA based on KLK1 (Hsa) | marker via orthology, IEA based on PRSS1 (Hsa), PRSS2 (Hsa)
- Spn38F: marker via orthology, IEA based on Serpinf1 (Rno) | implicated via orthology, IEA based on AGT (Hsa); IEA based on AGT (Hsa), SERPINB7 (Hsa)
- HDAC1: marker via orthology, IEA based on HDAC2 (Hsa), Hdac2 (Rno)
- Spn85F: marker via orthology, IEA based on SERPINF1 (Hsa)
- Cyp305a1: implicated via orthology, IEA based on CYP2J2 (Hsa)
- Ttc26: implicated via orthology, IEA based on IFT56 (Hsa)
- Ho: marker via orthology, IEA based on Hmox1 (Rno)
- Ance-5: implicated via orthology, IEA based on ACE (Hsa)
- sax: marker via orthology, IEA based on Acvr1 (Rno)
- Odc2: marker via orthology, IEA based on Azin1 (Rno)
- CG8299: marker via orthology, IEA based on PRSS2 (Hsa) | implicated via orthology, IEA based on KLK1 (Hsa)
- scb (scab): implicated via orthology, IEA based on ITGA2 (Hsa)
- glob1: marker via orthology, IEA based on Cygb (Rno)
- Pp2B-14D: marker via orthology, IEA based on Ppp3ca (Rno)
- Toll-9: marker via orthology, IEA based on Tlr2 (Rno)
- chico: marker via orthology, IEA based on IRS2 (Hsa)
- Cyp12e1 (Cytochrome P450 12e1): marker via orthology, IEA based on Cyp24a1 (Rno), Cyp27b1 (Rno)
- Keap1: implicated via orthology, IEA based on Keap1 (Rno)
- CG2915: implicated via orthology, IEA based on CPB2 (Hsa) | marker via orthology, IEA based on CPB2 (Hsa)
- CG8563: marker via orthology, IEA based on CPB2 (Hsa) | implicated via orthology, IEA based on CPB2 (Hsa)
- CG43366: marker via orthology, IEA based on SERPINF1 (Hsa)
- Lam: implicated via orthology, IEA based on LMNA (Hsa)
- Nos: implicated via orthology, IEA based on NOS3 (Hsa), Nos1 (Rno); IEA based on NOS3 (Hsa) | marker via orthology, IEA based on Nos2 (Rno), Nos3 (Rno)
- CG8539: implicated via orthology, IEA based on CPB2 (Hsa) | marker via orthology, IEA based on CPB2 (Hsa)
- Snmp1: marker via orthology, IEA based on Cd36 (Rno)
- pan: implicated via orthology, IEA based on TCF7L2 (Hsa)
- ear: marker via orthology, IEA based on Mllt3 (Rno)
- Dark: implicated via orthology, IEA based on Apaf1 (Rno)
- CG13282: implicated via orthology, IEA based on LIPC (Hsa); IEA based on LIPC (Hsa), LPL (Hsa)
- Rho1 (Rho1): marker via orthology, IEA based on RHOA (Hsa)
- robo3: implicated via orthology, IEA based on ROBO1 (Hsa)
- Spn28F: marker via orthology, IEA based on Serpinf1 (Rno) | implicated via orthology, IEA based on AGT (Hsa), SERPINB7 (Hsa); IEA based on AGT (Hsa)
- Hsc70-3: marker via orthology, IEA based on Hspa5 (Rno)
- CG17134: implicated via orthology, IEA based on Ren (Rno)
- Akr1B: marker via orthology, IEA based on AKR1B1 (Hsa) | implicated via orthology, IEA based on AKR1B1 (Hsa)
- CaMKII: marker via orthology, IEA based on Camk2a (Rno)
- Spn55B: marker via orthology, IEA based on Serpinf1 (Rno) | implicated via orthology, IEA based on AGT (Hsa)
- Ca-alpha1T: marker via orthology, IEA based on Cacna1g (Rno)
- Cyp12d1-p: marker via orthology, IEA based on Cyp24a1 (Rno), Cyp27b1 (Rno)
- Acer: marker via orthology, IEA based on ACE2 (Hsa) | implicated via orthology, IEA based on ACE (Hsa), ACE2 (Hsa), Ace (Rno); IEA based on ACE (Hsa)
- Spn28Da (Serpin 28Da): implicated via orthology, IEA based on AGT (Hsa), SERPINB7 (Hsa); IEA based on AGT (Hsa) | marker via orthology, IEA based on Serpinf1 (Rno)
- Gfat2 (Glutamine:fructose-6-phosphate aminotransferase 2): implicated via orthology, IEA based on GFPT2 (Hsa) | marker via orthology, IEA based on GFPT1 (Hsa)
- MRP: marker via orthology, IEA based on Abcc3 (Rno)
- Itpr: marker via orthology, IEA based on Itpr1 (Rno)
- GstT3: implicated via orthology, IEA based on GSTT1 (Hsa)
- Atg6: marker via orthology, IEA based on Becn1 (Rno)
- sut2: marker via orthology, IEA based on Slc2a1 (Rno)
- Akt: marker via orthology, IEA based on AKT1 (Hsa)
- robo2 (roundabout 2): implicated via orthology, IEA based on ROBO1 (Hsa)
- Rab5: implicated, CEA (P{TRiP.HMS00147}unspecified) PMID:38344712
- Tehao: marker via orthology, IEA based on Tlr2 (Rno)
- sv: marker via orthology, IEA based on Pax2 (Rno)
- kirre: implicated, CEA (P{GD14476}unspecified) PMID:23291470; CEA (P{KK107679}unspecified) PMID:23291470
- Pvr: marker via orthology, IEA based on FLT1 (Hsa), PDGFRA (Hsa), PDGFRB (Hsa); IEA based on FLT1 (Hsa)
- Fuca: marker via orthology, IEA based on FUCA1 (Hsa)
- CG32379: implicated via orthology, IEA based on CPB2 (Hsa) | marker via orthology, IEA based on CPB2 (Hsa)
- Cip4: implicated via orthology, IEA based on Trip10 (Rno)
- CG31926: implicated via orthology, IEA based on REN (Hsa)
- Gprk1: marker via orthology, IEA based on Grk2 (Rno), Grk3 (Rno)
- Eglp1: marker via orthology, IEA based on AQP2 (Hsa)
- CG9701 (uncharacterized protein): implicated via orthology, IEA based on klo-1 (Cel), klo-2 (Cel) | marker via orthology, IEA based on Kl (Rno)
- CG6431: implicated via orthology, IEA based on LIPC (Hsa), LPL (Hsa); IEA based on LIPC (Hsa)
- inaC: implicated via orthology, IEA based on Prkcb (Rno) | marker via orthology, IEA based on PRKCB (Hsa)
- robo1: implicated via orthology, IEA based on ROBO1 (Hsa)
- CG13133: marker via orthology, IEA based on HSPB1 (Hsa), Hspb1 (Rno)
- Cyp12a5: marker via orthology, IEA based on Cyp24a1 (Rno), Cyp27b1 (Rno)
- Ras85D: implicated via orthology, IEA based on Kras (Rno)
- TrpA1: implicated via orthology, IEA based on TRPA1 (Hsa)
- Vhl: marker via orthology, IEA based on Vhl (Rno)
- Gprk2: marker via orthology, IEA based on Grk4 (Rno), Grk6 (Rno)
- ItgaPS4: implicated via orthology, IEA based on ITGA2 (Hsa)
- Ance: implicated via orthology, IEA based on ACE (Hsa); IEA based on ACE (Hsa), Ace (Rno)
- Amnionless: implicated, CEA (P{TRiP.HMS02353}unspecified) PMID:38344712; CEA (P{KK103998}unspecified) PMID:23291470
- CG42264: marker via orthology, IEA based on CPB2 (Hsa) | implicated via orthology, IEA based on CPB2 (Hsa)
- Drip: marker via orthology, IEA based on AQP2 (Hsa)
- rl: marker via orthology, IEA based on MAPK1 (Hsa)
- Agxt (Alanine-glyoxylate aminotransferase): implicated via orthology, IEA based on AGXT (Hsa)
- Cyp312a1: implicated via orthology, IEA based on Cyp19a1 (Rno)
- Ance-4: implicated via orthology, IEA based on ACE (Hsa)
- InR: marker via orthology, IEA based on Igf1r (Rno)
- Cdc42: implicated, CEA (P{TRiP.JF02855}unspecified) PMID:23291470
- dlg1: implicated, CEA (P{TRiP.JF02287}unspecified) PMID:38344712
- sns: implicated, CEA (P{KK108577}unspecified) PMID:23291470; CEA (P{GD65}unspecified) PMID:23291470 | marker via orthology, IEA based on Nphs1 (Rno)
- dap: marker via orthology, IEA based on Cdkn1b (Rno)
- Cndp2: implicated via orthology, IEA based on CNDP1 (Hsa)
- CG14882: implicated via orthology, IEA based on MTRR (Hsa)
- CG18417: implicated via orthology, IEA based on CPB2 (Hsa) | marker via orthology, IEA based on CPB2 (Hsa)
- Gpxl: marker via orthology, IEA based on GPX3 (Hsa) | implicated via orthology, IEA based on GPX1 (Hsa)
- CycE (Cyclin E): marker via orthology, IEA based on Ccne1 (Rno)
- GstT2: implicated via orthology, IEA based on GSTT1 (Hsa)
- Dcp-1 (Death caspase-1): marker via orthology, IEA based on Casp3 (Rno), Casp7 (Rno)
- Cyp12a4: marker via orthology, IEA based on Cyp24a1 (Rno), Cyp27b1 (Rno)
- sdt: implicated, CEA (P{NIG.15342R}unspecified) PMID:28154200; CEA (P{TRiP.HMS01652}unspecified) PMID:28154200
- Cyp303a1: implicated via orthology, IEA based on CYP2J2 (Hsa)
- Zw: marker via orthology, IEA based on G6pd (Rno)
- babo: marker via orthology, IEA based on Tgfbr1 (Rno)
- Hasp: marker via orthology, IEA based on APOH (Hsa)
- Octbeta2R: implicated via orthology, IEA based on ADRB3 (Hsa), Adrb2 (Rno)
- hop: implicated via orthology, IEA based on Jak2 (Rno)
- Spn28Dc: marker via orthology, IEA based on SERPINE1 (Hsa), Serpine1 (Rno) | implicated via orthology, IEA based on Serpine1 (Rno)
- C901: marker via orthology, IEA based on NOTCH4 (Hsa), Notch4 (Rno)
- Hsc70-4: marker via orthology, IEA based on HSPA8 (Hsa)
- Dad: marker via orthology, IEA based on Smad6 (Rno)
- CG31928: implicated via orthology, IEA based on REN (Hsa)
- achi: marker via orthology, IEA based on Tgif1 (Rno)
- CG10116: implicated via orthology, IEA based on LIPC (Hsa); IEA based on LIPC (Hsa), LPL (Hsa)
- CG7560: implicated via orthology, IEA based on MTHFR (Hsa)
- Cyp12b2: marker via orthology, IEA based on Cyp24a1 (Rno), Cyp27b1 (Rno)
- GstT4: implicated via orthology, IEA based on GSTT1 (Hsa)
- ry: implicated via orthology, IEA based on Xdh (Rno)
- Vps33B: implicated via orthology, IEA based on VPS33B (Hsa)
- Glo1: implicated via orthology, IEA based on GLO1 (Hsa)
- Spn28Db: implicated via orthology, IEA based on AGT (Hsa); IEA based on AGT (Hsa), SERPINB7 (Hsa)
- Spn47C: implicated via orthology, IEA based on AGT (Hsa), SERPINB7 (Hsa); IEA based on AGT (Hsa) | marker via orthology, IEA based on Serpinf1 (Rno)
- AdoR (Adenosine receptor): implicated via orthology, IEA based on Adora1 (Rno)
- Marf: marker via orthology, IEA based on Mfn2 (Rno)
- Src64B: implicated, CEA (P{UAS-Src64B.YF}unspecified) PMID:24335255
- Cyp4p1: implicated via orthology, IEA based on Cyp19a1 (Rno)
- nec: implicated via orthology, IEA based on AGT (Hsa); IEA based on AGT (Hsa), SERPINB7 (Hsa) | marker via orthology, IEA based on Serpinf1 (Rno)
- CG8562 (uncharacterized protein): marker via orthology, IEA based on CPB2 (Hsa) | implicated via orthology, IEA based on CPB2 (Hsa)
- srl: implicated via orthology, IEA based on PPARGC1A (Hsa)
- CG4408: marker via orthology, IEA based on CPB2 (Hsa) | implicated via orthology, IEA based on CPB2 (Hsa)
- CG7140: marker via orthology, IEA based on G6pd (Rno)
- Actn: marker via orthology, IEA based on ACTN1 (Hsa)
- Pvf1: marker via orthology, IEA based on PDGFA (Hsa), PDGFB (Hsa)
- eg: implicated via orthology, IEA based on ESR1 (Hsa)
- Snmp2: marker via orthology, IEA based on Cd36 (Rno)
- Spn27A (Serpin 27A): implicated via orthology, IEA based on AGT (Hsa), SERPINB7 (Hsa); IEA based on AGT (Hsa) | marker via orthology, IEA based on Serpinf1 (Rno)
- Drice: marker via orthology, IEA based on Casp3 (Rno)
- CG4461: marker via orthology, IEA based on HSPB1 (Hsa), Hspb1 (Rno)
- Octalpha2R (alpha2-adrenergic-like octopamine receptor): implicated via orthology, IEA based on ADRA2B (Hsa)
- Cyp49a1: marker via orthology, IEA based on Cyp24a1 (Rno), Cyp27b1 (Rno)
- Odc1: marker via orthology, IEA based on Azin1 (Rno)
- Cyp4g1: implicated via orthology, IEA based on Cyp19a1 (Rno)
- p53: marker via orthology, IEA based on Tp53 (Rno)
- Cyp18a1: implicated via orthology, IEA based on CYP2J2 (Hsa)
- Decay: marker via orthology, IEA based on Casp3 (Rno)
- Tsf2 (Transferrin 2): implicated via orthology, IEA based on Tf (Rno)
- GstT1: implicated via orthology, IEA based on GSTT1 (Hsa)
- Pkc53E: marker via orthology, IEA based on PRKCB (Hsa) | implicated via orthology, IEA based on Prkcb (Rno)
- Rap1 (Rap1 GTPase): marker via orthology, IEA based on Rap1a (Rno)
- CrebB: marker via orthology, IEA based on Creb1 (Rno)
- Cep290: implicated via orthology, IEA based on CEP290 (Hsa)
- Cat: implicated via orthology, IEA based on Cat (Rno)
- Sod3: implicated via orthology, IEA based on SOD1 (Hsa)
- Ser12: marker via orthology, IEA based on PRSS2 (Hsa)
- nej: marker via orthology, IEA based on Ep300 (Rno)
- Glut1: implicated via orthology, IEA based on SLC2A1 (Hsa) | marker via orthology, IEA based on Slc2a1 (Rno)
- LamC: implicated via orthology, IEA based on LMNA (Hsa)
- CG18258: implicated via orthology, IEA based on LIPC (Hsa); IEA based on LIPC (Hsa), LPL (Hsa)
- Hr96: marker via orthology, IEA based on Vdr (Rno)
- Trpgamma: marker via orthology, IEA based on Trpc1 (Rno)
- trp: marker via orthology, IEA based on Trpc1 (Rno)
- Cyp301a1: marker via orthology, IEA based on Cyp24a1 (Rno), Cyp27b1 (Rno)
- Timp: marker via orthology, IEA based on Timp2 (Rno) | implicated via orthology, IEA based on TIMP3 (Hsa)
- CG17633: implicated via orthology, IEA based on CPB2 (Hsa) | marker via orthology, IEA based on CPB2 (Hsa)
- CG4467: marker via orthology, IEA based on LNPEP (Hsa)
- Mec2: implicated, CEA (P{KK110818}unspecified) PMID:23291470
- CG31954 (uncharacterized protein): marker via orthology, IEA based on PRSS1 (Hsa), PRSS2 (Hsa) | implicated via orthology, IEA based on KLK1 (Hsa)
- mys: marker via orthology, IEA based on ITGB2 (Hsa)
- CG5162: implicated via orthology, IEA based on LIPC (Hsa), LPL (Hsa); IEA based on LIPC (Hsa)
- CG10104: implicated via orthology, IEA based on Ren (Rno)
- CanA-14F: marker via orthology, IEA based on Ppp3ca (Rno)
- oxt: implicated via orthology, IEA based on XYLT1 (Hsa) | marker via orthology, IEA based on Xylt1 (Rno)
- vis: marker via orthology, IEA based on Tgif1 (Rno)
- Spn53F: implicated via orthology, IEA based on AGT (Hsa); IEA based on AGT (Hsa), SERPINB7 (Hsa) | marker via orthology, IEA based on Serpinf1 (Rno)
- CG4017: implicated via orthology, IEA based on CPB2 (Hsa) | marker via orthology, IEA based on CPB2 (Hsa)
- 5-HT2B: implicated via orthology, IEA based on HTR2A (Hsa), Htr2a (Rno)
- Spn88Eb: implicated via orthology, IEA based on AGT (Hsa); IEA based on AGT (Hsa), SERPINB7 (Hsa) | marker via orthology, IEA based on Serpinf1 (Rno)
- Rac1: implicated, CEA (P{TRiP.JF02813}unspecified) PMID:23291470
- ND-30: marker via orthology, IEA based on Ndufs3 (Rno)
- Octbeta3R (Octopamine beta3 receptor): implicated via orthology, IEA based on ADRB3 (Hsa), Adrb2 (Rno)
- CG3108: implicated via orthology, IEA based on CPB2 (Hsa) | marker via orthology, IEA based on CPB2 (Hsa)
